anemia
Drosophila melanogaster, Alliance of Genome Resources disease annotations

A hematopoietic system disease that is characterized by a decrease in the normal number of red blood cells.

Identifier: DOID:2355
Synonyms: anaemia; anemias
Parent terms: is a hematopoietic system disease
Child terms with annotated genes: autosomal dominant tubulointerstitial kidney disease 4 (3); X-linked dyserythropoietic anemia (2); microcytic anemia (38); hypochromic anemia (13); pancytopenia (3); folic acid deficiency anemia (10); macrocytic anemia (11); normocytic anemia (138); pyridoxine deficiency anemia (1); Refractory Anemia (11)
Evidence codes: IEA electronic annotation

Associated genes (42):
- Acer (Angiotensin-converting enzyme-related): implicated via orthology, IEA based on ACE (Hsa)
- Ae2 (Anion exchanger 2): implicated via orthology, IEA based on BOR1 (Sce); IEA based on SLC4A1 (Hsa)
- Alas (Aminolevulinate synthase): marker via orthology, IEA based on Alas2 (Rno)
- Ance (Angiotensin converting enzyme): implicated via orthology, IEA based on ACE (Hsa)
- Ance-2 (Ance-2): implicated via orthology, IEA based on ACE (Hsa)
- Ance-3 (Ance-3): implicated via orthology, IEA based on ACE (Hsa)
- Ance-4 (Ance-4): implicated via orthology, IEA based on ACE (Hsa)
- Ance-5 (Ance-5): implicated via orthology, IEA based on ACE (Hsa)
- Ank (Ankyrin): implicated via orthology, IEA based on ANK1 (Hsa)
- Apc (APC-like): implicated via orthology, IEA based on Apc (Rno)
- Apc2 (Adenomatous polyposis coli 2): implicated via orthology, IEA based on Apc (Rno)
- CG3556 (uncharacterized protein): marker via orthology, IEA based on TCN2 (Hsa)
- CG7140 (uncharacterized protein): implicated via orthology, IEA based on G6PD (Hsa)
- CG7560 (uncharacterized protein): implicated via orthology, IEA based on MTHFR (Hsa)
- CG8891 (uncharacterized protein): implicated via orthology, IEA based on ITPA (Hsa)
- Det (Deterin): marker via orthology, IEA based on BIRC5 (Hsa)
- Ercc1 (Ercc1): implicated via orthology, IEA based on ERCC1 (Hsa)
- gbb (glass bottom boat): marker via orthology, IEA based on Bmp6 (Rno)
- glob1 (globin 1): marker via orthology, IEA based on Hbb-b1 (Rno)
- Gpxl (Glutathione peroxidase-like): implicated via orthology, IEA based on GPX1 (Hsa)
- GstT1 (Glutathione S transferase T1): implicated via orthology, IEA based on GSTT1 (Hsa) | marker via orthology, IEA based on GSTT1 (Hsa)
- GstT2 (Glutathione S transferase T2): marker via orthology, IEA based on GSTT1 (Hsa) | implicated via orthology, IEA based on GSTT1 (Hsa)
- GstT3 (Glutathione S transferase T3): marker via orthology, IEA based on GSTT1 (Hsa) | implicated via orthology, IEA based on GSTT1 (Hsa)
- GstT4 (Glutathione S transferase T4): implicated via orthology, IEA based on GSTT1 (Hsa) | marker via orthology, IEA based on GSTT1 (Hsa)
- Hex-A (Hexokinase A): implicated via orthology, IEA based on HK1 (Hsa)
- Hex-C (Hexokinase C): implicated via orthology, IEA based on HK1 (Hsa)
- Hex-t2 (Hexokinase testis 2): implicated via orthology, IEA based on HK1 (Hsa)
- Irp-1A (Iron regulatory protein 1A): implicated via orthology, IEA based on Ireb2 (Rno)
- Irp-1B (Iron regulatory protein 1B): implicated via orthology, IEA based on Ireb2 (Rno)
- Jheh1 (Juvenile hormone epoxide hydrolase 1): implicated via orthology, IEA based on EPHX1 (Hsa)
- Jheh2 (Juvenile hormone epoxide hydrolase 2): implicated via orthology, IEA based on EPHX1 (Hsa)
- Jheh3 (Juvenile hormone epoxide hydrolase 3): implicated via orthology, IEA based on EPHX1 (Hsa)
- Mvl (Malvolio): implicated via orthology, IEA based on SLC11A2 (Hsa)
- Ndae1 (Na[+]-driven anion exchanger 1): implicated via orthology, IEA based on BOR1 (Sce)
- Pbgs (Porphobilinogen synthase): implicated via orthology, IEA based on Alad (Rno)
- Rbsn-5 (Rabenosyn-5): implicated via orthology, IEA based on RBSN (Hsa)
- RpS14a (Ribosomal protein S14a): implicated via orthology, IEA based on rps14 (Dre)
- RpS14b (Ribosomal protein S14b): implicated via orthology, IEA based on rps14 (Dre)
- Tet (Ten-Eleven Translocation (TET) family protein): marker via orthology, IEA based on TET2 (Hsa)
- Tsf2 (Transferrin 2): marker via orthology, IEA based on Tf (Rno) | implicated via orthology, IEA based on TF (Hsa)
- yps (ypsilon schachtel): marker via orthology, IEA based on YBX1 (Hsa)
- Zw (Zwischenferment): implicated via orthology, IEA based on G6PD (Hsa)

Further genes annotated to more specific terms (145):
ABCB7, Ahcy, Ak1, alpha-Man-IIa, alpha-Spec, Amnionless, Appl, ATP7, beta-Spec, Calr, CG10286, CG12713, CG14543, CG14694, CG14882, CG15553, CG15890, CG17036, CG2100, CG2964, CG30344, CG30345, CG31661, CG31926, CG31928,
CG34355, CG42514, CG4301, CG5902, CG5946, CG6574, CG7069, CG7362, CG8008, CG8046, CG9095, CG9961, CG9981, cN-IIIB, cora, Cortactin, Cph, Cyp18a1, Cyp303a1, Cyp304a1, Cyp305a1, Cyp9f2, Cyt-b5, Dhfr, dia,
dlt, DNaseII, Drp1, Eph, Fancd2, FANCI, Fancl, Fancm, GATAd, Gclc, grn, Grx5, Gss1, Gss2, Hasp, HBS1, HisT, Hmbs, Ho, Hsc20, Hsc70-5, hts, ItgaPS4, knk, LBR,
LeuRS-m, Lpin, Mcr, mei-9, mr, mus302, mus312, nbs, Nop60B, Nos, pav, Pgi, Pgk, Piezo, PIG-A, PIG-T, PolZ2, PPP1R15, Pu, pug, Pus1, PyK, Pzl, RacGAP84C, RasGAP1,
Rh50, RpL11, RpL15, RpL18, RpL26, RpL27, RpL35, RpL35A, RpL5, RpL8, RpS10a, RpS10b, RpS15Aa, RpS15Ab, RpS17, RpS19a, RpS19b, RpS20, RpS24, RpS26, RpS27, RpS28-like, RpS28a, RpS28b, RpS29,
RpS7, Sbds, scb, Sec23, sens-2, shi, slx1, Snmp1, Snmp2, spn-A, spn-D, srp, sta, Tip60, Tpi, tum, TyrRS-m, Usp1, XNP, Xrcc2
